# phosphate transmembrane transporter activity

Organism: Candida dubliniensis CD36
Source: Gene Ontology annotations
Aspect: molecular function
Evidence codes: IEA electronic annotation

Enables the transfer of phosphate ions from one side of a membrane to the other, up its concentration gradient. The transporter binds the solute and undergoes a series of conformational changes. Transport works equally well in either direction and is driven by a chemiosmotic source of energy. Secondary active transporters include symporters and antiporters.

Genes annotated directly (1):
- PHO89 (Pho89p): enables, IEA

Identifier: GO:0005315
Synonyms: inorganic phosphate transmembrane transporter activity
Parent terms: is a secondary active transmembrane transporter activity
